Organism: Danio rerio
Source: Gene Ontology annotations
Aspect: biological process
Evidence codes: IBA biological aspect of ancestor; ISS sequence or structural similarity

Genes annotated directly (2):
- abhd12 (abhydrolase domain containing 12, lysophospholipase): involved in, ISS; IBA
- si:ch211-117n7.6 (si:ch211-117n7.6): involved in, IBA

GO term: phosphatidylserine catabolic process
The chemical reactions and pathways resulting in the breakdown of phosphatidylserines, any of a class of glycerophospholipids in which the phosphatidyl group is esterified to the hydroxyl group of L-serine.
Identifier: GO:0006660
Synonyms: phosphatidylserine breakdown; phosphatidylserine catabolism; phosphatidylserine degradation
Parent terms: is a phosphatidylserine metabolic process; is a modified amino acid catabolic process; is a glycerophospholipid catabolic process
